Gene set: cis-Golgi network (GO:0005801)
Species: Caenorhabditis elegans
Database: WormEnrichr library Coexpression Predicted GO Cellular Component 2018
Set type: genes predicted for the term from their co-expression with genes already linked to it

Genes (100):
- abhd-11.2 (sn-1-specific diacylglycerol lipase ABHD11)
- ada-2 (SANT domain-containing protein)
- aph-1 (Gamma-secretase subunit aph-1)
- bro-1 (Core-binding factor subunit beta homolog bro-1)
- C27F2.10 (PCI domain-containing protein 2 homolog)
- C45G9.2 (putative tRNA-dihydrouridine synthase-like protein C45G9.2)
- C49H3.3 (UPF0642 protein YBL028C)
- cdk-1 (Cyclin-dependent kinase 1)
- cdk-8 (Cyclin-dependent kinase 8)
- cec-3 (Chromo domain-containing protein cec-3)
- ceh-36 (Homeobox protein ceh-36)
- ces-1 (C2H2-type domain-containing protein)
- cic-1 (Cyclin-C)
- cnd-1 (Neurogenic differentiation factor 1)
- cope-1 (Coatomer subunit epsilon)
- D1054.1 (PNPLA domain-containing protein)
- div-1 (DNA polymerase alpha subunit B)
- dnc-3 (DyNactin Complex component)
- dsl-6 (Delta-like protein)
- ehn-3 (Zinc finger protein ehn-3)
- eor-2 (EOR-2)
- ergi-2 (Endoplasmic reticulum-Golgi intermediate compartment protein 2)
- ethe-1 (Metallo-beta-lactamase domain-containing protein)
- evl-20 (ADP-ribosylation factor-like protein 2)
- exos-8 (Ribosomal RNA-processing protein 43)
- F25H9.7 (Succinate dehydrogenase assembly factor 3)
- F26F4.8 (C2H2-type domain-containing protein)
- fan-1 (Fanconi-associated nuclease;Fanconi-associated nuclease 1 homolog)
- fbxl-2 (F-box domain-containing protein)
- fkh-2 (Forkhead box protein fkh-2)
- flh-1 (FLYWCH transcription factor 1)
- fndc-1 (FUN14 domain-containing protein fndc-1)
- gcna-1 (Germ cell nuclear acidic-1 protein)
- gtf-2E2 (Transcription initiation factor IIE subunit beta)
- gut-2 (U6 snRNA-associated Sm-like protein LSm2)
- ham-1 (Stork-head box protein ham-1)
- hlh-13 (Helix-loop-helix protein 13)
- hlh-14 (Helix-loop-helix protein 14)
- hyls-1 (Centriolar and ciliogenesis-associated protein hyls-1;Hydrolethalus syndrome protein 1 homolog)
- ify-1 (Securin-like protein)
- imp-1 (IntraMembrane Protease (IMPAS) family)
- kbp-1 (KNL (kinetochore null) Binding Protein)
- lin-32 (Protein lin-32)
- lipt-1 (BPL/LPL catalytic domain-containing protein)
- madf-8 (MADF domain-containing protein)
- mdt-18 (Mediator of RNA polymerase II transcription subunit 18)
- mis-12 (uncharacterized protein)
- mksr-2 (B9 domain-containing protein 2)
- mut-15 (MUTator)
- nfyc-1 (Nuclear transcription factor Y subunit nfyc-1)
- nhr-23 (Nuclear hormone receptor family member nhr-23)
- nop-1 (Pseudocleavage protein nop-1)
- nuo-3 (NADH dehydrogenase)
- pafo-1 (RNA polymerase II-associated factor 1 homolog)
- pcm-1 (Protein-L-isoaspartate O-methyltransferase)
- pfd-3 (putative prefoldin subunit 3)
- pign-1 (GPI ethanolamine phosphate transferase 1)
- pir-1 (RNA/RNP complex-1-interacting phosphatase homolog)
- pir-2 (TYR_PHOSPHATASE_2 domain-containing protein;putative tyrosine-protein phosphatase pir-2)
- pold-2 (putative DNA polymerase delta small subunit)
- polk-1 (DNA polymerase kappa)
- psmd-9 (putative 26S proteasome non-ATPase regulatory subunit 9)
- pst-2 (Adenosine 3'-phospho 5'-phosphosulfate transporter 2)
- R04B3.2 (Glycosylasparaginase beta chain)
- R05D3.8 (Putative RNA-binding protein R05D3.8)
- R05G6.5 (Uroporphyrinogen-III synthase)
- rbx-2 (RING-box protein 2)
- repo-1 (Splicing factor 3A subunit 2)
- rgs-5 (RGS domain-containing protein;Regulator of G-protein signaling rgs-5)
- rpb-3 (DNA-directed RNA polymerase RpoA/D/Rpb3-type domain-containing protein)
- rpb-4 (RNA polymerase Rpb4/RPC9 core domain-containing protein)
- rsa-1 (Serine/threonine-protein phosphatase 2A regulatory subunit rsa-1)
- ruvb-1 (RuvB-like 1)
- sas-5 (Spindle assembly abnormal protein 5)
- sfrp-1 (NTR domain-containing protein;Secreted frizzled-related protein 1;Secreted frizzled-related protein 5-like)
- sir-2.1 (NAD-dependent protein deacetylase sir-2.1)
- skpt-1 (F-box domain-containing protein)
- smn-1 (Tudor domain-containing protein)
- smu-1 (Smu-1 suppressor of mec-8 and unc-52 protein)
- sna-1 (Small Nuclear RNA (snRNA) Associated protein)
- snpc-1.1 (snRNA-activating protein complex subunit 1)
- snrp-40.1 (U5 small nuclear ribonucleoprotein 40 kDa protein)
- sorf-1 (Suppressor of organelle fusion 1)
- spo-11 (DNA topoisomerase (ATP-hydrolyzing);Meiotic recombination protein spo-11)
- swd-2.2 (WD_REPEATS_REGION domain-containing protein)
- tads-1 (Replication termination factor 2)
- taf-5 (Transcription initiation factor TFIID subunit 5)
- tag-124 (putative tRNA pseudouridine synthase tag-124)
- tbx-2 (T-box protein 2)
- trm-1 (tRNA (guanine(26)-N(2))-dimethyltransferase)
- trpp-6 (Trafficking protein particle complex subunit 6B)
- tut-2 (Cytoplasmic tRNA 2-thiolation protein 2)
- twf-2 (Twinfilin)
- unc-39 (Homeobox protein unc-39)
- unc-69 (Short coiled-coil protein;Short coiled-coil protein homolog)
- Y34B4A.2 (UV radiation resistance-associated gene protein-like)
- Y55F3AM.9 (Ubiquitin carboxyl-terminal hydrolase)
- Y9C9A.5 (Serpentine receptor class r-10)
- zfp-2 (Zinc finger protein zfp-2)
- ztf-3 (C2H2-type domain-containing protein)
